Organism: Homo sapiens
Source: MSigDB 2026.2.Hs, GO molecular function

Members (52):
DNAJC10 PPID CYP1A1 DNAJA4 STUB1 DNLZ SNCA CREB1 GPR37 STAU2 PPP5C DNAJC2 SACS CYP2E1 ST13 DNAJA3 TTC4 BAX DNAJA2 NOD2 HIKESHI TSC1 DNAJB12 DRC9 DNAJB9
NUP62 DNAJC8 SGTB RPS3 PGLYRP1 CD24 HDAC8 CDK1 TFRC DNAJB8 BAG6 PRKN PPEF2 DNAJA1 FICD RNF207 PACRG DNAJB7 DNAJB3P DNAJB6 DNAJB14 DNAJB2 MVD METTL21A ERN1
DNAJC18 DNAJB1

Gene set: GOMF_HSP70_PROTEIN_BINDING
Hsp70 protein binding
Exact source: GO:0030544
